Structure: brain vasculature
Species: Danio rerio
Database: Alliance of Genome Resources curated wild-type expression
Description: Is an interconnected tubular multi-tissue structure that contains fluid that is actively transported around the brain.
Identifier: ZFA:0000099
Parent terms: is a anatomical entity; is a cranial vasculature; part of brain
Child terms with annotated genes: choroid plexus (13); central artery (9); posterior cerebral vein (1); dorsal longitudinal vein (3); hypophyseal capillary (2)
Aspect: zebrafish anatomy

Genes expressed here (18):
- abcb4 (ATP binding cassette subfamily B member 4): (Adult, RNA in situ) PMID:34921178
- cdh5 (cadherin 5): (Hatching:Long-pec, RNA in situ) PMID:17043243
- cldn5b (claudin 5b): (Hatching:Long-pec, RNA in situ) PMID:20653957
- dll4 (delta like canonical Notch ligand 4): (Pharyngula:Prim-25, RNA in situ) PMID:21429983
- edn1 (endothelin 1): (Hatching:Long-pec, RNA in situ) PMID:10934026
- erg (ETS transcription factor ERG): (Pharyngula:High-pec, RNA in situ) PMID:19027849
- fabp4a (fatty acid binding protein 4a): (Larval:Protruding-mouth, RNA in situ) PMID:28443032; (Hatching:Long-pec, RNA in situ) PMID:28443032
- flt4 (fms related receptor tyrosine kinase 4): (Pharyngula:Prim-5, RNA in situ) PMID:34400136
- igfbp2a (insulin like growth factor binding protein 2a): (Larval:Protruding-mouth, RNA in situ) PMID:19081843; (Larval:Protruding-mouth, RNA in situ) PMID:34547256; 3 more
- lgals2a (galectin 2a): (Hatching:Long-pec, RNA in situ) PMID:17043243
- lgals2b (galectin 2b): (Hatching:Long-pec, RNA in situ) PMID:17043243
- pdgfrb (platelet-derived growth factor receptor, beta polypeptide): (Larval:Day 4, RNA in situ) PMID:27068588
- slc16a2 (solute carrier family 16 member 2): (Larval:Protruding-mouth, RNA in situ) PMID:24877564
- slc2a1a (solute carrier family 2 member 1a): (Hatching:Long-pec, RNA in situ) PMID:28817646
- slco1c1 (solute carrier organic anion transporter family, member 1C1): (Hatching:Long-pec, RNA in situ) PMID:23161551
- twist1a (twist family bHLH transcription factor 1a): (Pharyngula:Prim-25, RNA in situ) PMID:17685477
- twist1b (twist family bHLH transcription factor 1b): (Pharyngula:Prim-25, RNA in situ) PMID:17685477
- twist2 (twist2): (Pharyngula:Prim-25, RNA in situ) PMID:17685477

Further genes annotated to more specific terms (21):
- clu (clusterin)
- col4a1 (collagen, type IV, alpha 1)
- col4a2 (collagen, type IV, alpha 2)
- cxcr4a (C-X-C motif chemokine receptor 4a)
- dkk3b (dickkopf WNT signaling pathway inhibitor 3b)
- enkur (enkurin, TRPC channel interacting protein)
- foxj1a (forkhead box J1a)
- foxj1b (forkhead box J1b)
- gmnc (geminin coiled-coil domain containing)
- hmga2 (high mobility group AT-hook 2)
- kdrl (kinase insert domain receptor like)
- plvapa (plasmalemma vesicle associated protein a)
- plvapb (plasmalemma vesicle associated protein b)
- rbp4 (retinol binding protein 4, plasma)
- rprma (reprimo, TP53 dependent G2 arrest mediator candidate a)
- rprmb (reprimo, TP53 dependent G2 arrest mediator candidate b)
- rprml (reprimo-like)
- sulf1 (sulfatase 1)
- sulf2a (sulfatase 2a)
- sulf2b (sulfatase 2b)
- trpm3 (transient receptor potential cation channel, subfamily M, member 3)
